# RNA splicing, via endonucleolytic cleavage and ligation

Organism: Arabidopsis thaliana
Source: Gene Ontology annotations
Aspect: biological process
Evidence codes: IDA direct assay; IMP mutant phenotype

Splicing of RNA via recognition of the folded RNA structure that brings the 5' and 3' splice sites into proximity and cleavage of the RNA at both the 3' and 5' splice sites by an endonucleolytic mechanism, followed by ligation of the exons.

Genes annotated directly (4):
- ABH1 (ARM repeat superfamily protein): acts upstream of or within, IMP PMID:18550839
- AT1G74120 (Mitochondrial transcription termination factor family protein): acts upstream of or within, IMP PMID:25402171
- CBP20 (CAP-binding protein 20): acts upstream of or within, IMP PMID:18550839
- IRE1-1 (inositol requiring 1-1): acts upstream of or within, IDA PMID:21482766

Further genes annotated to more specific terms (11):
- AT3G02370 (tRNA-splicing endonuclease subunit)
- AT3G45577 (tRNA-intron endonuclease)
- AT4G18930 (RNA ligase/cyclic nucleotide phosphodiesterase family protein)
- AT5G23600 (RNA 2'-phosphotransferase, Tpt1 / KptA family)
- CLPS3 (CLP-similar protein 3)
- CLPS5 (CLP1-similar protein 5)
- emb1067 (RNA 2'-phosphotransferase, Tpt1 / KptA family)
- OTP51 (endonuclease)
- RNL (RNAligase)
- SEN1
- SEN2 (splicing endonuclease 2)

Identifier: GO:0000394
Parent terms: is a RNA splicing
Child terms with annotated genes: tRNA splicing, via endonucleolytic cleavage and ligation (11)
